# sodium:potassium-exchanging ATPase complex

Organism: Rattus norvegicus
Source: Gene Ontology annotations
Aspect: cellular component
Evidence codes: IBA biological aspect of ancestor; IDA direct assay; IEA electronic annotation; ISO sequence orthology; ISS sequence or structural similarity; NAS non-traceable author statement; TAS traceable author statement

Sodium:potassium-exchanging ATPases are tetrameric proteins, consisting of two large alpha subunits and two smaller beta subunits. The alpha subunits bear the active site and penetrate the membrane, while the beta subunits carry oligosaccharide groups and face the cell exterior.

Genes annotated directly (13):
- Atp1a1 (ATPase Na+/K+ transporting subunit alpha 1): part of, IDA PMID:12093728; IDA PMID:16624992; IDA PMID:16893515; IDA (part of membrane) PMID:28787093; 3 more
- Atp1a2 (ATPase Na+/K+ transporting subunit alpha 2): part of, IDA PMID:12093728; IDA PMID:16624992; IDA (part of hippocampal astrocyte; part of hippocampal formation; part of membrane; part of astrocyte of the cerebral cortex; part of cerebral cortex) PMID:28787093; IBA; 2 more
- Atp1a3 (ATPase Na+/K+ transporting subunit alpha 3): part of, IDA PMID:12093728; NAS PMID:26224839; IEA; ISO
- Atp1a4 (ATPase Na+/K+ transporting subunit alpha 4): part of, TAS PMID:12112599; IBA; ISO
- Atp1b1 (ATPase Na+/K+ transporting subunit beta 1): part of, IDA PMID:16624992; IDA (part of membrane) PMID:28787093; IDA (part of CA1 field of hippocampus) PMID:28787093; IEA; 2 more
- Atp1b2 (ATPase Na+/K+ transporting subunit beta 2): part of, IDA (part of hippocampal astrocyte; part of hippocampal formation; part of membrane; part of astrocyte of the cerebral cortex; part of cerebral cortex) PMID:28787093; IDA (part of CA1 field of hippocampus) PMID:28787093; IEA; IBA; 1 more
- Atp1b3 (ATPase Na+/K+ transporting subunit beta 3): part of, IDA PMID:16624992; IEA; IBA; ISO
- Atp1b4 (ATPase Na+/K+ transporting family member beta 4): part of, IEA
- Atp4b (ATPase H+/K+ transporting subunit beta): part of, IEA; IBA
- Fxyd1 (FXYD domain-containing ion transport regulator 1): part of, ISS
- Fxyd2 (FXYD domain-containing ion transport regulator 2): part of, IDA PMID:12626497; IEA; ISO
- Fxyd4 (FXYD domain-containing ion transport regulator 4): part of, IDA PMID:11483503; IDA PMID:12626497; ISO
- Fxyd7 (FXYD domain-containing ion transport regulator 7): part of, ISO

Identifier: GO:0005890
Synonyms: sodium/potassium-exchanging ATPase complex
Parent terms: is a cation-transporting ATPase complex; is a plasma membrane protein complex
